Organism: Drosophila melanogaster
Source: Alliance of Genome Resources disease annotations
Evidence codes: IEA electronic annotation

Associated genes (1):
- Pka-R1 (Protein kinase, cAMP-dependent, regulatory subunit type 1): implicated via orthology, IEA based on Prkar1a (Mmu)

Further genes annotated to more specific terms (5):
CG12069, Pde11, Pka-C1, Pka-C2, Pde8

Disease: primary pigmented nodular adrenocortical disease
An adrenal cortex disease characterized by small to normal sized adrenal glands containing multiple small cortical pigmented nodules.
Identifier: DOID:0060280
Synonyms: PPNAD
Parent terms: is a adrenal cortex disease
Child terms with annotated genes: primary pigmented nodular adrenocortical disease 1 (1); primary pigmented nodular adrenocortical disease 2 (1); primary pigmented nodular adrenocortical disease 3 (1); primary pigmented nodular adrenocortical disease 4 (3)
